Organism: Mus musculus
Source: Enrichr library Allen Brain Atlas
Set type: genes expressed above or below the brain average in a brain structure
Resource: http://www.brain-map.org/

Up-regulated or higher (301):
Chchd6, Rrp12, Cd2bp2, Xrcc6, Aire, Tgm5, Slc2a10, Cdh4, Cdo1, C1ORF194, Tmlhe, Ulbp1, E2f2, Vangl2, Lime1, Xdh, Prr3, Meig1, Pkig, Sap18, Arhgef12, Abca8b, Ift52, Rfx3, Hnrnpul2,
Ptrh2, Zcchc3, Lpl, Ikzf3, Elk1, Marcksl1, Ppm1g, Nectin1, Itga4, Ccdc137, Ccdc54, Ndufv3, Kng1, Mmrn1, Tsc22d1, Eml6, Ap2m1, Lrrc42, Wdr18, Haus8, Angel2, Fstl3, Zdhhc6, Ppm1j, Aasdh,
Dnajc24, Eif2b2, Ppp1r9b, Vil1, Sav1, Mpzl2, Ugp2, Armc7, Trim28, C9ORF85, Fbf1, Dhx34, Syt17, Cyp8b1, ZNF395, Ess2, C1qtnf7, Stc2, Six1, Ucma, Cmtm4, Abhd16a, Sf3a1, Tlx1, Bnc1,
Fastkd5, Sbsn, Lypd1, Junb, Cenpn, Pkp1, Tek, Dmwd, Col4a1, Cdh16, Ptpn1, Lpcat3, KIAA0020, Tfpt, Camk2d, Lcor, Nfu1, Tmed1, Esr1, L2hgdh, Otulinl, Ppox, Zp2, Cd247, Zfyve21,
Tceal5, Serp2, Kcnv2, Gnat3, Shmt1, Acvr2a, Ccne1, Zfp706, Plekhf2, Bid, Abhd11, Adgrl2, Coch, Sh3bp1, Slc26a2, Rps6kb1, Per2, Nkain2, Tmem40, Tff3, Tecta, Prokr2, Lman2l, Ror1, Kdm6a,
Cnot1, Nol11, Itgb8, Klk7, Rbm26, Prph2, Lim2, C6ORF141, C10ORF35, Sec22a, Crb1, Plin2, Atg10, Mapk9, Rnf130, Cnot9, Gtf2f2, Gng7, Commd10, Znrf2, Rcan1, Smpd4, Pcdhb1, Arhgef7, Pde3b,
Dus1l, Saa1, Trmt5, Lonrf3, Pkia, Prkcz, Ssr3, Eif2ak3, Dmbt1, Pak3, Golga7, Clspn, Spryd4, Kif23, Thoc3, Traf1, Smoc1, Cd274, Nuf2, Gpr85, Rnf121, Crnkl1, Trmt2a, Epha3, Kif18a,
Cyp1a2, Polr2k, Lsm12, Grin2d, Tmem9, Top3b, Cfap68, Pgr, Gspt2, Foxj3, Fgd2, Hspa14, Ccdc80, Csf3r, Shpk, Nucb2, Mdp1, Fance, Wtip, N4bp2l1, Fem1a, Esrp1, Ccl4, Rhbdd1, Mageb16,
Hint2, HIST1H2BI, Rad54l, Npbwr1, Nlrp5, Uncx, Ddi2, Filip1, Alkbh2, Hinfp, Spaca1, Thap2, Cldn19, Ubiad1, Melk, Mbd4, Klk12, Palmd, Stn1, Efna1, Xrn1, E2f4, Glce, Eipr1, Fbxl6,
Morn3, Nup43, Runx3, Zbtb24, Paox, Plcz1, Tpp1, Mrpl37, Mapk3, Agtr1a, Aldh18a1, Sec16a, Rab23, Ypel1, Epm2a, Hlcs, Grb7, Ribc2, Cep55, Plscr4, Lhfpl1, Ckap2, Zdhhc21, Rdh12, Oprk1,
Grhl1, Uhrf2, Tgfb3, Parp14, Alg14, Cnga2, Lamb3, Cntd1, Elf2, Chek1, Ankrd49, Duoxa1, Il21r, Ppp2ca, Ptx3, Terf1, Trim24, Cbr1, Oxtr, Rreb1, Tmem39b, Hpdl, Fbxo46, Trhr, C3ORF18,
Slc25a35, Pcsk9, Zfp92, Yju2, C3ORF14, Slc2a3, Pif1, Usp10, Slitrk5, Dnajb12, Pard6b, Tssk2, Rufy4, Negr1, Ilkap, Abhd14b, Ncoa2, Plscr3, C11ORF49, Cdrt4, Sptlc1, Slc16a14, Ccdc39, Ppp1r7, Mrps31,
S1pr4

Down-regulated or lower (300):
Abca7 Acadl Acadm Acbd3 Ache Ccr10 Adamtsl3 Adss1 Agtrap Ahnak Akap12 Alpi Ankrd24 Ankrd44 Anxa5 Arhgef10 Arhgef10l Arrdc5 Aspa Atp8b1 Atpsckmt Awat2 Baz2b Bcl6b Bend3
Brdt C14ORF80 C15ORF26 C16ORF13 C17ORF89 C1ORF50 C1ql4 C20ORF196 C2cd4a C4ORF36 C9ORF69 C9orf72 Ca14 Ca2 Cacna2d2 Capn2 Cavin4 Ccdc120 Ccdc61 Ccl1 Cd55 Cdc42bpg Cdh18 Cdr2 Cdr2l
Cdt1 Cenpo Cfh Chchd10 Chchd3 Chchd7 Chrne Cib1 Clcnkb Cldn11 Cldn4 Clec14a Clic4 Clvs1 Cmc1 Cntn2 Col11a2 Cp Cpeb2 Cryab Cryba2 Csf1 Csrp1 Cxxc4 Cyb5d1
Cyp27a1 CYP2F1 Dek Deptor Dhrs7c Disp1 Dnajc5b Dock11 Dok7 Drc2 Drd5 Dscc1 Dtwd2 Eif2s2 Elovl5 Emb Enpep Enpp2 Erich6b Eya4 Fads6 Fbxw5 Fitm1 Fndc5 Fnta
Foxh1 Frs3 G6pdx Gatm Glb1l Glra1 Gnb3 Golgb1 Gp2 Gp9 Gpat2 Gramd2b Grm6 Gtse1 Gyg1 H1f6 Hadhb Hcn3 Hepacam Hivep1 Hjurp Hjv Hpse Hspg2 Icam1
Icmt Idh1 Ifngr1 Ifnk Immp2l Iqsec3 Isca2 Itga3 Itga8 Itgax Jup Kbtbd12 Kcnh8 Kcnj10 Kctd8 Kif13a Kif5a Kifc3 Kiss1r Klf15 Klhl1 Klk6 Krtcap3 Lcn9 Lct
Lingo4 Lipa Llgl1 Lpar1 Lpar6 Lrrc10b Magohb Map2k6 Mark4 Mcm8 Metrn Mkrn3 Mlph Mog Mrgpre Myf5 Nbeal2 Ndrg1 Nenf Nlrp3 Nmral1 Nod1 Noxa1 Npc1 Nr1h2
Nr5a1 Nrip2 Nsmaf Ntaq1 Ntn4 Nudcd1 Odam Omp Opalin Or10j5 Or1j1 Or4k5 Or51e1 Or52b4 Or52l1 OR7C2 Osbpl5 Otx1 Pak4 Patl2 Pcbd1 Pdcl2 Pex13 Phactr4 Phospho1
Pigt Pkp3 Plaat1 Plcb4 Plekhb1 Plekhh1 Plin3 Plscr5 Ppm1n Ppp1r14a Ppp1r3a Ppp2r3a Pramel13 Prdx1 Mbp Prom1 Psat1 Pstpip2 Ptgds Ptger1 Pmp22 Tns1 Pym1 Rbm27 Rbms1
Rnf112 Rnf128 Rnf8 Rp1 Samd10 Samd3 Scn1a Scn4b Scrn2 Sec61b Septin4 Septin7 SERPINB1 Setbp1 Sgpp2 Shd She Sit1 Six6 Slc25a39 Slc25a42 SLC35E2B Slc38a2 Slc39a2 Snupn
Sorbs3 Spesp1 Srebf1 Stard5 Stk24 Stk33 Sulf1 Tas2r146-ps1 Tchp Tektl1 Th Thy1 Timm8a1 Tjp2 Tjp3 Tmbim4 Tmem169 Tmem67 Tmem81 Tmt1a Tmtc4 Tmx3 Tpo Tpra1 Tprkb
Trmu Tsc22d3 Tspan2 Tstd2 Ttk Ttll10 Ttyh2 Ube2u Ugt8a Uqcr10 Usp43 Uts2 Vamp2 Vat1 Vipr2 Vsig2 Zcrb1 ZNF251 ZNF449 ZNF559-ZNF177 ZNF567 ZNF726 ZNF804B Zpbp Zscan5b

Gene set: Piriform-amygdalar area, polymorph layer
